MAP kinase kinase kinase kinase activity
Drosophila melanogaster, Gene Ontology annotations

Catalysis of the phosphorylation of serine and threonine residues in a mitogen-activated protein kinase kinase kinase (MAPKKK), resulting in activation of MAPKKK. MAPKKK signaling pathways relay, amplify and integrate signals from the plasma membrane to the nucleus in response to a diverse range of extracellular stimuli.

Identifier: GO:0008349
Synonyms: MAP4K activity; MAPKKKK
Parent terms: is a protein serine/threonine kinase activity
Child terms with annotated genes: JUN kinase kinase kinase kinase activity (1)
Aspect: molecular function
Evidence codes: IBA biological aspect of ancestor; IEA electronic annotation

Genes annotated directly (2):
- msn (misshapen): enables, IEA
- hppy (happyhour): enables, IEA; IBA
